Organism: Homo sapiens
Source: Enrichr library PFOCR Pathways 2023
Set type: genes read from a pathway figure of a published paper
Resource: https://pfocr.wikipathways.org/

Genes (10):
- SMAD2 (SMAD family member 2)
- SMAD3 (SMAD family member 3)
- SMAD4 (SMAD family member 4)
- SMAD6 (SMAD family member 6)
- SMAD7 (SMAD family member 7)
- SMURF1 (SMAD specific E3 ubiquitin protein ligase 1)
- SMURF2 (SMAD specific E3 ubiquitin protein ligase 2)
- TF (transferrin)
- TGFBR1 (transforming growth factor beta receptor 1)
- TRF

Gene list: PMC3048459 F3
Study: PMC3048459
